Gene list: AKAP7
Species: Homo sapiens
Database: Enrichr library BioPlex 2017
Set type: proteins that physically interact with the named protein or belong to its complex
Resource: http://bioplex.hms.harvard.edu/

Genes (10):
PRPF3, LSM5, LSM6, PRKACG, SNRPE, SNRPG, PRKACB, SNRPF, SNRPN, PRKAR2B
